GO term: negative regulation of oxidative phosphorylation
Species: Canis lupus familiaris
Database: Gene Ontology annotations
Description: Any process that decreases the frequency, rate or extent of the chemical reactions and pathways resulting in the phosphorylation of ADP to ATP that accompanies the oxidation of a metabolite through the operation of the respiratory chain. Oxidation of compounds establishes a proton gradient across the membrane, providing the energy for ATP synthesis.
Identifier: GO:0090324
Parent terms: is a regulation of oxidative phosphorylation; is a negative regulation of cellular respiration
Regulates: negatively regulates oxidative phosphorylation
Child terms with annotated genes: negative regulation of mitochondrial ATP synthesis coupled electron transport (1)
Aspect: biological process
Evidence codes: IEA electronic annotation

Genes annotated directly: involved in, IEA (4):
ACTN3, ETFRF1, MLXIPL, PPIF

Further genes annotated to more specific terms (1):
COXFA4L2
